microRNA set: establishment of endothelial intestinal barrier (GO:0090557)
Species: Mus musculus
Database: miEAA, GO Annotations indirect mature

microRNAs (20):
mmu-miR-124-3p, mmu-miR-150-5p, mmu-miR-155-5p, mmu-miR-15a-5p, mmu-miR-190a-5p, mmu-miR-203-3p, mmu-miR-223-3p, mmu-miR-31-5p, mmu-miR-324-3p, mmu-miR-342-3p, mmu-miR-34b-5p, mmu-miR-377-3p, mmu-miR-467b-5p, mmu-miR-467e-5p, mmu-miR-467h, mmu-miR-489-3p, mmu-miR-5101, mmu-miR-540-3p, mmu-miR-541-5p, mmu-miR-694
